VASP
Homo sapiens, miEAA, miRTarBase mature

microRNAs (43):
- hsa-miR-1-3p
- hsa-miR-211-5p
- hsa-miR-513c-3p
- hsa-miR-3141
- hsa-miR-214-3p
- hsa-miR-1908-5p
- hsa-miR-4251
- hsa-miR-2355-5p
- hsa-miR-609
- hsa-miR-575
- hsa-miR-663a
- hsa-miR-6759-5p
- hsa-miR-6772-5p
- hsa-miR-330-5p
- hsa-miR-5006-3p
- hsa-miR-3679-3p
- hsa-miR-204-5p
- hsa-miR-922
- hsa-miR-4282
- hsa-miR-361-3p
- hsa-miR-6748-5p
- hsa-miR-6787-5p
- hsa-miR-6793-5p
- hsa-miR-199b-5p
- hsa-miR-4468
- hsa-miR-761
- hsa-miR-610
- hsa-miR-3617-3p
- hsa-miR-623
- hsa-miR-4755-5p
- hsa-miR-4446-5p
- hsa-miR-4302
- hsa-miR-4676-5p
- hsa-miR-34a-3p
- hsa-miR-3615
- hsa-miR-4291
- hsa-miR-193b-3p
- hsa-miR-3619-5p
- hsa-miR-6778-3p
- hsa-miR-6832-3p
- hsa-miR-513a-3p
- hsa-miR-3606-3p
- hsa-miR-199a-5p
